Organism: Danio rerio
Source: Gene Ontology annotations
Aspect: biological process
Evidence codes: IMP mutant phenotype

Genes annotated directly (1):
- taf3 (TAF3 RNA polymerase II, TATA box binding protein (TBP)-associated facto): acts upstream of or within, IMP PMID:25866244

Further genes annotated to more specific terms (8):
- fgf8a (fibroblast growth factor 8a)
- mstnb (myostatin b)
- myf6 (myogenic factor 6)
- myod1 (myogenic differentiation 1)
- ptch1 (patched 1)
- ptch2 (patched 2)
- ripply1 (ripply transcriptional repressor 1)
- tbx6 (T-box transcription factor 6)

GO term: regulation of muscle organ development
Any process that modulates the frequency, rate or extent of muscle development.
Identifier: GO:0048634
Parent terms: is a regulation of developmental process
Regulates: regulates muscle organ development
Child terms with annotated genes: regulation of somitomeric trunk muscle development (1); regulation of striated muscle tissue development (5); negative regulation of muscle organ development (3); positive regulation of muscle organ development (3)
